GO term: retinal rod cell apoptotic process
Species: Rattus norvegicus
Database: Gene Ontology annotations
Description: Any apoptotic process in a retinal rod cell, one of the two photoreceptor cell types of the vertebrate retina.
Identifier: GO:0097473
Synonyms: rod photoreceptor apoptotic process
Parent terms: is a neuron apoptotic process; is a retinal cell apoptotic process
Aspect: biological process
Evidence codes: ISO sequence orthology

Genes annotated directly (1):
- Akt2 (AKT serine/threonine kinase 2): acts upstream of or within, ISO
